Organism: Mus musculus
Source: miEAA, miRTarBase mature

microRNAs (2):
- mmu-miR-340-5p
- mmu-miR-758-3p

microRNA set: Brsk2
